Cell type: Memory B cell, Tonsil
Species: Homo sapiens
Database: CellMarker 2.0
Cell Ontology: CL:0000787
Papers: FB5P-seq: FACS-Based 8-Prime End Single-Cell RNA-seq for Integrative Analysis of Transcriptome and Antigen Receptor Repertoire in B and T Cells. Frontiers in immunology 2020 (PMID 32194545) | Follicular Helper–like T Cells in the Lung Highlight a Novel Role of B Cells in Sarcoidosis. American journal of respiratory and critical care medicine 2021 (PMID 34534436)
Tissue: Tonsil
Condition: normal

Marker genes (4):
- GPR183 (G protein-coupled receptor 183): experiment (PMID 32194545)
- SELL (selectin L): experiment (PMID 32194545)
- CD19 (CD19 molecule): experiment (PMID 34534436)
- CCR7 (C-C motif chemokine receptor 7): experiment (PMID 32194545)
